Set: PMC5474565-onc2016488x2.xlsx-Table S4 MLL Target Genes-THP-1 MLL Wt Target Genes KMT2A
Species: Homo sapiens
Database: Enrichr library Rummagene transcription factors
Study: PMC5474565
Set type: gene sets mined from supplementary tables of open-access papers
Resource: https://rummagene.com/

Genes (69):
DOCK10, IQGAP1, IREB2, CLTC, DOCK4, GABRR1, GPATCH2, SNX27, KCNJ16, DCAF6, PALLD, NOXRED1, MOB1B, MOXD1, GMFB, TANK, BAZ2B, YWHAQ, MCMBP, BARD1, SIL1, RNLS, RAB21, CCDC170, HTR4,
USP24, GRAP2, KANSL1, MITF, LPCAT2, CYTIP, CMSS1, ZNF148, STOM, CPEB4, NCOA5, ALOX5AP, TNFSF18, ANXA1, ITGB3, IQCJ-SCHIP1, PTCHD4, KMT2A, SLC9A9, DLGAP5, RABGAP1L, PITPNB, ZDHHC17, FNIP2, PTPN2,
CTSH, CEP57L1, SUPT3H, PIK3R3, RFX3, SREK1IP1, SEC23IP, PPP2R5E, RHOBTB3, SNCG, STK39, PCCA, SPAG17, TMEM182, CPEB3, GBF1, LIMS1, NR1I2, XPR1
